urate oxidase activity
Arabidopsis thaliana, Gene Ontology annotations

Catalysis of the reaction: urate + O2 + H2O = 5-hydroxyisourate + H2O2.

Identifier: GO:0004846
Parent terms: is a oxidoreductase activity, acting on other nitrogenous compounds as donors, oxygen as acceptor
Aspect: molecular function
Evidence codes: IBA biological aspect of ancestor; IEA electronic annotation; IMP mutant phenotype

Genes annotated directly (1):
- AT2G26230 (uricase / urate oxidase / nodulin 35): enables, IMP PMID:25052714; IEA; IBA
